# pulmonary valve stenosis

Organism: Saccharomyces cerevisiae S288C
Source: Alliance of Genome Resources disease annotations
Evidence codes: IEA electronic annotation

The pathologic narrowing of the orifice of the PULMONARY VALVE. This lesion restricts blood outflow from the RIGHT VENTRICLE to the PULMONARY ARTERY. When the trileaflet valve is fused into an imperforate membrane, the blockage is complete.

Associated genes (1):
- CDC25 (Ras family guanine nucleotide exchange factor CDC25): implicated via orthology, IEA based on SOS1 (Hsa)

Further genes annotated to more specific terms (11):
- IRA1 (GTPase-activating protein IRA1)
- HIR1 (Hir1p)
- GZF3 (Gzf3p)
- HIR2 (Hir2p)
- DCK1 (guanine nucleotide exchange factor DCK1)
- GAT1 (Gat1p)
- MIS1 (trifunctional formate-tetrahydrofolate ligase/methenyltetrahydrofolate cyclohydrolase/methylenetetrahydrofolate dehydrogenase MIS1)
- MET13 (methylenetetrahydrofolate reductase (NAD(P)H) MET13)
- IRA2 (Ras GTPase activating protein IRA2)
- ADE3 (trifunctional formate-tetrahydrofolate ligase/methenyltetrahydrofolate cyclohydrolase/methylenetetrahydrofolate dehydrogenase ADE3)
- MET12 (methylenetetrahydrofolate reductase (NAD(P)H) MET12)

Identifier: DOID:6420
Synonyms: Pulmonary Stenose; pulmonary stenoses; Pulmonary Stenosis; Pulmonary Valve Stenoses; Pulmonic Stenoses; pulmonic stenosis
Parent terms: is a pulmonary valve disease; is a Ventricular Outflow Obstruction
Child terms with annotated genes: Watson syndrome (2); tetralogy of Fallot (9)
